presynaptic active zone assembly
Mus musculus, Gene Ontology annotations

The aggregation, arrangement and bonding together of a set of components to form a presynaptic active zone. The presynaptic active zone is a specialized region of the plasma membrane and cell cortex of a presynaptic neuron; encompasses a region of the plasma membrane where synaptic vesicles dock and fuse, and a specialized cortical cytoskeletal matrix.

Identifier: GO:1904071
Synonyms: pre-synaptic active zone assembly; pre-synaptic active zone formation; presynaptic active zone formation
Parent terms: is a cellular component assembly; is a presynaptic active zone organization; part of presynapse assembly
Aspect: biological process
Evidence codes: IBA biological aspect of ancestor; IMP mutant phenotype; ISO sequence orthology

Genes annotated directly (3):
- Bsn (bassoon): involved in, IBA; ISO
- Pclo (piccolo (presynaptic cytomatrix protein)): involved in, IBA; ISO
- Pcdh17 (protocadherin 17): acts upstream of or within, IMP PMID:23684785 | involved in, IBA
